Gene set: Axonal spine
Species: Homo sapiens
Database: Enrichr library Jensen COMPARTMENTS
Set type: proteins located in a subcellular compartment
Resource: http://compartments.jensenlab.org/

Genes (13):
CA13 CA4 CDH17 CIRBP ENO2 GAP43 NGFR NPY PVALB SHANK2 SYNJ2 UBA1 UCHL1
